Compounds and their targets, Probes & Drugs
Organism: Homo sapiens

PD228518: POLB (biochemical pActivity 6.35); MAPT (biochemical pActivity 5.0)
WAY-271872: POLB (biochemical pActivity 6.35); RORC (biochemical pActivity 5.2)
PD233004: POLB (biochemical pActivity 6.45); HSP90AA1 (biochemical pActivity 4.45)
PD229584: POLB (biochemical pActivity 6.45); KMT2A (biochemical pActivity 4.6); MEN1 (biochemical pActivity 4.6)
PD231699: POLB (biochemical pActivity 6.45); RORC (biochemical pActivity 6.15)
FTAXILIDE: POLB (biochemical pActivity 6.5)
WAY-350677: POLB (biochemical pActivity 6.5)
PD227818: POLB (biochemical pActivity 6.5)
PD230514: POLB (biochemical pActivity 6.5)
PD229982: POLB (biochemical pActivity 6.5); MAPT (biochemical pActivity 4.82)
PD095973: POLB (biochemical pActivity 6.55)
WAY-296536: POLB (biochemical pActivity 6.55)
PD228847: POLB (biochemical pActivity 6.55)
PD229995: POLB (biochemical pActivity 6.55)
PD231263: POLB (biochemical pActivity 6.55); FTL (biochemical pActivity 4.4); TSHR (biochemical pActivity 4.6)
PD226855: POLB (biochemical pActivity 6.55); MAPT (biochemical pActivity 4.82); TP53 (biochemical pActivity 4.65)
PD228397: POLB (biochemical pActivity 6.55); TGR (biochemical pActivity 4.35)
PD226240: POLB (biochemical pActivity 6.55); TP53 (biochemical pActivity 5.0)
PD228350: POLB (biochemical pActivity 6.6)
PD231570: POLB (biochemical pActivity 6.7)
PD230648: POLB (biochemical pActivity 6.75)
PD232486: POLB (biochemical pActivity 6.75)
PD229669: POLB (biochemical pActivity 6.75); KMT2A (biochemical pActivity 4.85); MEN1 (biochemical pActivity 4.85)
PD227340: POLB (biochemical pActivity 6.8)
PD228485: POLB (biochemical pActivity 6.8)
PD231403: POLB (biochemical pActivity 6.8)
PD214625: POLB (biochemical pActivity 6.85)
PD227422: POLB (biochemical pActivity 6.85)
PD227727: POLB (biochemical pActivity 6.85)
PD228640: POLB (biochemical pActivity 6.85)
PD229001: POLB (biochemical pActivity 6.85)
PD230761: POLB (biochemical pActivity 6.85)
PD232498: POLB (biochemical pActivity 6.85)
PD232718: POLB (biochemical pActivity 6.85)
PD228822: POLB (biochemical pActivity 6.85); GAA (biochemical pActivity 4.55)
TRIADIMENOL: POLB (biochemical pActivity 6.85); HSP90AA1 (biochemical pActivity 6.54); CYP51 (cellular pActivity 6.19)
PD228190: POLB (biochemical pActivity 6.85); KMT2A (biochemical pActivity 4.0); ALDH1A1 (biochemical pActivity 4.4)
PD228123: POLB (biochemical pActivity 6.85); LMNA (biochemical pActivity 4.7); MAPT (biochemical pActivity 4.7)
WAY-272160: POLB (biochemical pActivity 6.9); BLA(TEM-2) (biochemical pActivity 5.46); FFP (biochemical pActivity 4.85)
PD226888: POLB (biochemical pActivity 6.9); MAPT (biochemical pActivity 4.6); TP53 (biochemical pActivity 6.8)
